# cellular response to bleomycin

Organism: Gallus gallus
Source: Gene Ontology annotations
Aspect: biological process
Evidence codes: IEA electronic annotation

Any process that results in a change in state or activity of a cell (in terms of movement, secretion, enzyme production, gene expression, etc.) as a result of a bleomycin stimulus.

Genes annotated directly (2):
- DDX11 (DEAD/H-box helicase 11): involved in, IEA
- TIMELESS (timeless circadian clock): involved in, IEA

Identifier: GO:1904976
Parent terms: is a cellular response to nitrogen compound; is a cellular response to oxygen-containing compound; is a response to bleomycin
